asbestosis
Saccharomyces cerevisiae S288C, Alliance of Genome Resources disease annotations

A pneumoconiosis caused by inhalation and retention of asbestos fibers.

Identifier: DOID:10320
Synonyms: Asbestoses; Idiopathic Interstitial Pneumonitis - from Asbestos Exposure; Pulmonary Fibrosis - from Asbestos Exposure
Parent terms: is a pneumoconiosis
Evidence codes: IEA electronic annotation

Associated genes (1):
- CTS2 (putative chitinase): implicated via orthology, IEA based on CHIT1 (Hsa)
